Relations of Homo sapiens XCL1 in MSigDB transcription factor motif sets, through Pathway Commons

XCL1 has its expression controlled by CBFA2T2; CBFA2T3; ETS2; ETV4; GABPA; GABPB2; PBX1; RUNX1.